GO term: CTP synthase activity
Species: Candida albicans SC5314
Database: Gene Ontology annotations
Description: Catalysis of the reaction: ATP + UTP + glutamine + H20= ADP + phosphate + CTP + glutamate.
Identifier: GO:0003883
Parent terms: is a ligase activity, forming carbon-nitrogen bonds
Aspect: molecular function
Evidence codes: IBA biological aspect of ancestor

Genes annotated directly (1):
- URA7 (CTP synthase): enables, IBA
